Organism: Homo sapiens
Source: DrugCentral

Targets (10):
- SCN10A (sodium voltage-gated channel alpha subunit 10): blocker; mechanism of action; ion channel
- SCN11A (sodium voltage-gated channel alpha subunit 11): blocker; mechanism of action; ion channel
- SCN1A (sodium voltage-gated channel alpha subunit 1): blocker; mechanism of action; ion channel
- SCN2A (sodium voltage-gated channel alpha subunit 2): blocker; mechanism of action; ion channel
- SCN3A (sodium voltage-gated channel alpha subunit 3): blocker; mechanism of action; ion channel
- SCN4A (sodium voltage-gated channel alpha subunit 4): blocker; mechanism of action; ion channel
- SCN5A (sodium voltage-gated channel alpha subunit 5): blocker; mechanism of action; ion channel
- SCN7A (sodium voltage-gated channel alpha subunit 7): blocker; mechanism of action; ion channel
- SCN8A (sodium voltage-gated channel alpha subunit 8): blocker; mechanism of action; ion channel
- SCN9A (sodium voltage-gated channel alpha subunit 9): blocker; mechanism of action; ion channel

Compound: mephenytoin
